Organism: Homo sapiens
Source: Gene Ontology annotations
Aspect: molecular function
Evidence codes: EXP inferred from experiment; IBA biological aspect of ancestor; IDA direct assay; IEA electronic annotation; TAS traceable author statement

Genes annotated directly (2):
- SPHK1: enables, EXP PMID:10802064; IDA PMID:10863092; IDA PMID:11923095; IDA PMID:12393916; 9 more
- SPHK2: enables, IDA PMID:10751414; EXP PMID:12954646; IDA PMID:19729656; IEA; 1 more

GO term: sphingosine kinase activity
Catalysis of the reaction: a sphingoid base + ATP = a sphingoid 1-phosphate + ADP + H+.
Identifier: GO:0008481
Parent terms: is a lipid kinase activity; is a phosphotransferase activity, alcohol group as acceptor
